Organism: Mus musculus
Source: Alliance of Genome Resources disease annotations
Evidence codes: IEA electronic annotation; TAS traceable author statement

Associated genes (1):
- Plod2 (procollagen lysine, 2-oxoglutarate 5-dioxygenase 2): implicated, TAS (Plod2<tm1.1Krako>) PMID:39088537 | implicated via orthology, IEA based on plod2 (Dre)

Disease: Bruck syndrome
A syndrome characterized by a combination of multiple joint contractures and osteogenesis imperfecta.
Identifier: DOID:0060231
Synonyms: osteogenesis imperfecta with congenital joint contractures
Parent terms: is a arthrogryposis multiplex congenita; is a osteogenesis imperfecta; is a syndrome
